microRNA set: SPTA1
Species: Homo sapiens
Database: miEAA, miRTarBase mature

microRNAs (14):
- hsa-miR-6792-3p
- hsa-miR-6777-3p
- hsa-miR-124-3p
- hsa-miR-15a-3p
- hsa-miR-6509-3p
- hsa-miR-4731-3p
- hsa-miR-2115-5p
- hsa-miR-8485
- hsa-miR-4801
- hsa-miR-618
- hsa-miR-4436b-5p
- hsa-miR-483-3p
- hsa-miR-4529-5p
- hsa-miR-4691-5p
